Transcription factor: ZNF611 (zinc finger protein 611)
Species: Homo sapiens
Database: ChEA3 tissue library, hematopoietic
Content: genes co-expressed with the factor in samples of this tissue

Co-expressed genes (300):
RP11-160A9.3, PDE4C, MOBP, SSTR2, RP11-762B21.5, CA5A, MRPS17P1, MARVELD3, ZNF554, TSPAN10, DNAL1, SHISA9, ETFBKMT, CEACAM22P, MOGAT3, GPR157, RIMS2, ZBTB8B, RP11-146E23.2, TLCD2, MPLKIP, CDH7, RP11-486G15.1, GJC1, CIROZ,
ARPIN, ONECUT3, RP4-713B5.2, PTPN3, ZNF716, GHR, ESRRB, OLA1P3, CHST6, C5AR2, HSD3BP4, CYP4F8, ZNF713, GSDMB, ANKRD20A7P, ADAMTS4, RBM22P2, GREB1, MRLN, BCAS4, RP11-307A17.2, DOCK8-AS1, ZNF556, DACT3, HES2,
EFCAB12, CACNA1A, DENND2A, PCDHB1, MYO15A, TYRO3, ZNF793, CROCCP3, TSLIG3C, PCDHA4, PCDHGA8, SYT5, CCNB3P1, ZNF519, SLC16A10, RBMS2P1, AMN1, MYH7B, GGT6, CCL16, L2HGDH, ARHGAP28, SLC28A2, PLPP2, TIPE3,
TMEM52B, FAM221A, CTD-2521M24.4, ZNF382, CNKSR3, ZNF774, RP11-359P18.1, P2RX5-TAX1BP3, WTIP, ZNF843, NPFFR1, C2orf92, SLC24A2, INSYN1, FBXO27, OPRD1, SH2D3A, ADAM29, EIF4E2P1, ANKS1B, CFAP221, MDS2, RP11-111M22.2, FGF13, CDKL5,
GTF2IRD2, SLC35E3, STMND1, SEC14L6, DRAXIN, DMC1, CATSPERG, TMEM130, ADAMTSL3, ADGRG2, KCNB1, MAGI2, TRIM73, IYD, AL354828.2, CTC-281F24.3, KCNH6, SCRG1, ZFR2, FITM2, GLB1L3, SCN3B, SPIRE2, NANOG, SYNPO2L,
HELB, SVOP, SYT17, RP11-44F14.1, CYP3A5, HERC2P8, SIM2, IGHVII-30-43, PCDHA10, C3orf70, TCF23, CA6, AC016712.1, SLC7A14, MGAT4C, COLEC12, CFAP54, PRKN, DSG3, FBXO48, HERC2P5, MIPOL1, CA14, CHDH, HAMP,
RP1L1, SPATA6L, KIR3DX1, GEMIN6, LHFPL5, PRR19, SLC26A11, LRMDA, SLC29A4, GRM6, TACC2, ANKS4B, RILPL1, OTUD7B, USHBP1, TNFRSF9, TIGD1, SLC1A6, HSD17B2, CFAP74, RNF207, CIMIP5, PLXNA3, KCNK3, MORN3,
GADL1, OAZ3, RP5-1000K24.2, RERG, ABCB5, BMPR1A, SLC14A2, KCNJ5, TMEM192, KCNMB1, RIPPLY3, ADGRF1, FUT2, ZNF568, SCD5, WDPCP, ZFP14, SLITRK5, BEND2, PROSER3, AC005086.3, SLITRK2, SLC4A8, RP11-286N22.8, CYP3A43,
GALR1, HSPA4L, RPLP0P2, KCTD19, DISP2, ZNF385C, PLA2G4C, CSPG4P12, SLC36A2, KLF2P4, MAS1, A1BG, WFDC1, NOS1, CLCN2, CPAMD8, SYTL2, AC110926.4, AC156455.2, SRGAP3, RP11-177B4.1, LINC03042, CTRC, MTFMT, SCIN,
CHST12, PIGR, SAMD5, SLC46A1, RP1-296G17.3, NME7, ARHGEF4, EML1, LGI1, XKR9, LRTOMT, ERBB2, COL27A1, RP11-331G2.6, GSDMA, NUMBL, CHST5, KLC3, TFAP4, RPAP2, RP11-216N14.5, CFAP251, TMEM169, CCDC30, PCDHA5,
CCDC122, FARP1, AS3MT, CNDP1, CPT1C, TRIM72, SAG, AC016577.1, NR1I3, MYLK3, C8orf34, METTL2B, BORCS8, PRR27, TMEM239, SULT2A1, SLC47A1, PSPN, MIR9-1HG, DYNAP, ADCY2, AP4S1, C6orf141, YWHAQP5, CATSPER2P1,
DNAH7, ELMOD3, RP11-2I17.1, RP11-484L7.1, DENND2C, KLRD1, RP11-382D8.5, TTC7B, RFTN2, RP11-44D5.1, WDR31, TMEM266, KB-1980E6.2, TRPM6, ZNF674, NPHP1, KIFC3, ACBD7, CCDC90B, HAP1, CTD-2547L16.3, FBLIM1, EMP2, GASK1A, SULT2B1
